Organism: Arabidopsis thaliana
Source: Gene Ontology annotations
Aspect: biological process
Evidence codes: IBA biological aspect of ancestor; IDA direct assay; IEA electronic annotation; IGI genetic interaction; IMP mutant phenotype; TAS traceable author statement

Genes annotated directly (11):
- ARF10 (auxin response factor 10): acts upstream of or within, IDA PMID:16006581 | involved in, IBA; IEA
- ARF16 (auxin response factor 16): acts upstream of or within, IDA PMID:16006581 | involved in, IBA; IEA
- AT4G39380 (TSL-kinase interacting-like protein): involved in, IBA
- BLH8 (BEL1-like homeodomain 8): acts upstream of or within, IGI with KNAT1 PMID:16741748
- CEL2 (cellulase 2): acts upstream of or within, TAS PMID:10074717
- PLT1 (Integrase-type DNA-binding superfamily protein): acts upstream of or within, IMP PMID:15454085 | involved in, IBA
- PLT2 (Integrase-type DNA-binding superfamily protein): acts upstream of or within, IMP PMID:15454085 | involved in, IBA
- RPL (POX (plant homeobox) family protein): acts upstream of or within, IMP PMID:12897247
- SMT2 (sterol methyltransferase 2): acts upstream of or within, IMP PMID:10559439
- TKI1 (TSL-kinase interacting protein 1): involved in, IBA
- TOP6B (topoisomerase 6 subunit B): acts upstream of or within, IMP PMID:9165126

Further genes annotated to more specific terms (202):
TPL, COV1, AT3G59350, AT5G20100, TMO6, AT5G04810, EMB3011, AS1, AT1G10747, SCR, DOT3, SIEL, HEN4, ABCG14, AIL6, HB-8, STOMAGEN, ATX1, DCL1, TCX2, IAA12, ZPR1, AS2, ABCG13, CVL1,
PLS, AT4G21310, TOZ, TRN1, AT2G19730, PIN7, ZPR4, PHOT1, AT3G22810, TMM, BOB1, ETC2, STV1, AT3G14170, AP3, AT5G43870, BRL2, NRPB3, PI, AT1G10717, ESR1, KNAT2, SFC, INO, AT5G47440,
AT1G11500, TAR2, AT4G37810, AT4G25320, VPS46.2, YAB5, KAN, BOP1, ER, TTA1, MYB0, DOT5, VPS46.1, GRV2, BOP2, ATL5, DOF6, AMP1, SMB, TSO1, POP2, PARVUS, AP2, MYB106, MP,
ABCG9, IAMT1, OBP2, EPF1, KNATM, VEP1, AT1G80180, PHV, HEN2, LUG, AT5G59790, IAA20, PRS, HEN1, AT3G26610, AT2G28150, ALDH5F1, AT5G51590, TRN2, ZWI, REV, ABCB19, DRNL, AT1G77600, LAX2,
DOT2, OPS, WOX2, AN3, CAND1, MKK2, AT1G15400, AT3G46110, HYL1, AT5G22720, WRKY2, AT1G10745, MPB2C, CYP71, ATHB-15, AT5G19730, AT2G18490, AT5G10150, NUC-L1, HDA3, SHR, CVP2, LUH, AIL5, MAP70-1,
ZPR3, MAP70-5, AT4G37180, PIN1, ABCG11, emb2746, AT1G16510, EMB3113, DOT1, DCL4, AT1G05577, AT2G46640, MYB16, TAA1, RPL5B, PAS1, SRD2, AT3G04850, AT1G08750, CRC, TTA2, SOL1, ELO3, TAR1, HK1,
SUP, AT5G24740, LCV1, SEP3, LSH3, DOF2.4, HD2B, HCA2, WDR55, MPK10, XIP1, IRX14, ZPR2, ATMYC1, JAG, AT2G22370, CSN5A, VIK, KAN2, CTF7, KNAT1, AT4G02030, TTL3, DOT4, PHB,
ABCB20, NUB, PCN, LCV2, NOV, TCL2, AIL7, AE7, RPK1, AT5G02460, PTL, HST, AT3G15380, GSO2, ASL1, DL1, RPK2, GSO1, YAB3, AFO, AGO1, GN, SUB, LCR, ABCB6,
FKD1, AT2G32280

GO term: pattern specification process
Any developmental process that results in the creation of defined areas or spaces within an organism to which cells respond and eventually are instructed to differentiate.
Identifier: GO:0007389
Parent terms: is a multicellular organismal process; part of multicellular organism development
Child terms with annotated genes: regionalization (171); axis specification (58); specification of symmetry (10); embryonic pattern specification (26); specification of axis polarity (33); internode patterning (2)
